# positive regulation of Rac protein signal transduction

Organism: Homo sapiens
Source: miEAA, miRPathDB GO Biological process mature

microRNAs (1):
hsa-miR-326
